microRNA set: ELMOD3
Species: Homo sapiens
Database: miEAA, NPInter mature

microRNAs (14):
hsa-miR-1287-5p, hsa-miR-138-2-3p, hsa-miR-142-3p, hsa-miR-1910-5p, hsa-miR-196a-3p, hsa-miR-196b-3p, hsa-miR-2909, hsa-miR-3141, hsa-miR-4320, hsa-miR-524-3p, hsa-miR-525-3p, hsa-miR-647, hsa-miR-762, hsa-miR-98-5p
